Gene set: L-Proline
Species: Homo sapiens
Database: Harmonizome dataset DrugBank Drug Targets
Description: Pyrrolidine in which the pro-S hydrogen at position 2 is substituted by a carboxylic acid group. L-Proline is the only one of the twenty DNA-encoded amino acids which has a secondary amino group alpha to the carboxyl group. It is an essential component of collagen and is important for proper functioning of joints and tendons. It also helps maintain and strengthen heart muscles. (Chemical Entities of Biological Interest Ontology, CHEBI_17203)
Link: http://www.drugbank.ca/drugs/DB00172
Set type: drug
Association: protein-drug associations by manual literature curation
Measurement: association by literature curation

Genes (22):
PARS2 PYCR3 P4HA2 P4HA1 PPIF EPRS1 PPIG PPIC P3H1 PYCR1 SLC6A7 PYCR2 PPIA PLPBP PRODH SLC16A10 PPIB P3H3 SLC6A14 P3H2 L3HYPDH PPIH
